Brain_Lu06_1128genes
Homo sapiens, GeneSigDB

Supplemental Table 1.  List of known genes affected by radiation as detected by microarray analysis of polysome-bound RNA and total cellular RNA.  U87 cell were irradiated with 7 Gy and collected for microarray analyses 6h later. 

Tissue: Brain
Study organism: Human
Platform: Custom cDNA Array
Source paper: PMID 16424041, SuppTable11

Genes (1030):
GPSM2, LMNB1, ALG3, DPT, BGLAP, PGK1, RCL1, PA2G4, PRP4K, SLC7A8, BRD2, ALDOC, KLF2, MCM5, RP11-91M9.2, OTUD4, GAGE12F, PRDX2, PHLDA3, CD151, IDO1, AP3S2, CDH11, IGHG3, CLK1,
FAM89B, TSPYL4, MYCBP, CLDN15, DNAJB9, ADAM18, DOCK1, BLOC1S6, LAMC2, CACNA1A, GCFC2, VPS52, RPL3, MAGEA2, UBXN1, DNAJC25, PMF1, GSTT1, GNAI1, HLA-C, CD226, VRK1, TUBGCP3, SLC15A2, JUN,
CLPTM1, GCM1, LMNB2, ASTN1, CGGBP1, DDX3X, NEFM, RPIA, NDUFS8, GADD45G, HEXA, OCLN, TRIP10, SAE1, CALM2, TGDS, PMAIP1, TMBIM6, ENO2, ADGRL2, AKAP11, ANGPT1, TRIP6, CBX6, NUMA1,
CCHCR1, DPM2, AHCYL1, CDH1, TADA3, ANXA13, RGS6, COX17, AKAP13, RND3, MEOX2, COPZ2, SFN, ARFIP1, HLA-DOB, RLN1, TP63, GPR65, ENG, HMGCS2, ADAM9, NPR2, CSF2RB, MAP4K5, ACSL4,
UBE2K, AL357153.2, EIF4G3, GPD1, DGCR6L, YEATS4, SEC63, KATNB1, EXOG, ADSS2, TAB2, HSD17B2, TLR5, SLC22A2, CDK9, XDH, STAT1, SBF1, MTTP, DPYD, ZNF124, CLPP, VDAC2, GPR183, RPS21,
F2, NDUFA1, SCG2, MAF, NAT1, HMGCS1, RNF34, SUPT5H, TAP2, PRRG1, EIF2AK2, EYA4, CTD-2188H20.1, TFAP2B, NR2F1, VPS51, TCFL5, SLC38A2, EIF2S2, RECK, ATP5MF, AKT2, UBA2, DAG1, DMP1,
G3BP1, EFEMP1, PSIP1, MMP9, N4BP2L2, FNTA, PSMD10, TCN2, ANXA1, KALRN, GMIP, OSGIN2, CINP, HCRTR1, SGCG, RABAC1, ITGB3BP, KCNJ3, SLC24A1, RP4-604K5.1, GNAT1, SPP2, CLDN9, ZFAND5, ARVCF,
SYNGR3, F2RL3, RNF6, FIBP, CNBD2, DRG2, LSM5, EXTL2, ACAN, CHPT1, BAG2, VPS4A, PLCL2, CALU, HDAC2, STK10, CKS1B, DEPDC7, IFRD1, NIPSNAP1, NFYB, PDLIM5, HAO1, ACSL6, ROBO1,
MLLT3, VDAC1, RPL36AL, HMGA2, CXCL14, GALNT3, LTBP1, RAB36, GRN, P4HB, ZPBP, LDLRAD4, SYT5, USP6, CASR, CCL22, NUP50, PPAT, LAT, AHCY, ACTR3, PIGK, BANF1, ALDH3A2, ITGB8,
PSMD13, TEK, SLC4A2, VDR, GK, CCT8L2, LAMP2, RGS3, ATG5, FEZ1, PSMA3, DKK1, TKT, SLC4A4, ECT2, CRISP2, SFTPB, DDAH1, SEC61G, XRCC4, ATP9B, HSPA1L, CTSZ, MARCKS, FAH,
KIF11, TMA16, SOCS3, MYBL2, MAN1B1, TMSB4X, COL13A1, RXRA, RANGAP1, CYLC2, OGDH, CNOT9, ITM2C, IL11RA, MMP25, PABPN1, QPRT, PLEC, PMVK, CD2BP2, CCN6, RRP9, PLXNA3, MAPK6, SLC35A2,
SMAD4, YME1L1, UGP2, MRPS30, SSB, ESF1, RNASE4, RP11-58H20.3, BTAF1, ZNF148, IDH3G, ID1, CLGN, SACS, RGS9, NME8, OPTN, SUCLA2, KIN, STOML1, CMAS, ACADS, NDUFS6, CTNNA2, LILRB4,
UNC119, SAA1, COXFA4, ODC1, NHLH1, APOC1, DICER1, PDZK1, TCOF1, RPL9, CXCL6, WBP4, GDI1, PSMC6, FLII, USP16, FZD1, HNRNPH2, DPM1, STAM2, MPRIP, POLR2C, COL10A1, USP15, PDE1B,
HSPBP1, SNX4, RAP1A, RAB1A, CD2AP, GET1, PIAS2, TLE5, NBEA, MYO1F, KYAT1, SEMA3B, MGAT2, NMBR, TOB2, SLC7A4, COL5A1, RHOC, RRM2B, CCL2, PEX10, CAT, GRIN2D, GOLGA4, BIRC5,
CA6, AQP3, BTBD6, PRKAR2B, ENO1, ATP8B1, NUCB2, AMD1, ERCC3, DTX1, BET1, UQCRB, RAB23, PIK3CB, LINC00852, TNKS2, ATRX, CLIP1, CEP250, SF3B2, PHF6, MAP3K8, PLD3, SUV39H1, FLNB,
AL713999.5, CDKN1B, IGHMBP2, SERPINB2, GHITM, GAMT, PFDN4, HOXB6, TK1, PTEN, SNRPB2, TNN, KLF9, CAMK2B, AL139099.1, CRHR1, ARHGDIA, USP5, FRAT1, IL13RA2, ERBB2, BIN1, ERBB3, TIMP1, SLC4A7,
STK4, PTGER2, MKRN3, GPC6, GLRX3, PRDX3, COCH, ENTPD3, TOMM20, CUL7, ZNF324, IMPDH1, HNRNPDL, RP11-91K8.1, CDK8, CR1, ADAMTS3, CSPG4, ATP6V0B, SMARCA2, CEP43, LGALS3BP, ADGRB3, TOMM7, NDUFB5,
TRAF3, TPI1, ARPC4, PCSK2, RECQL, IL2RB, NOS3, NDUFS5, RAD51C, MYF6, LAMTOR3, ACVR1B, PPFIBP1, NFE2L3, PLPBP, SAP30, POLR3A, VBP1, SNRPE, DDX4, PIPOX, CDK20, APOBEC1, NAT2, CTBS,
IDE, ARFGEF2, HTR2B, RHBDD3, ZNF32, TAF5L, RASSF7, CRCT1, ACTR2, ME1, NRBP1, ZNF189, SLC39A1, FZD7, RNF14, CASP8AP2, NOVA2, CLDN11, CHST10, GADD45A, HESX1, DNM1, GMFB, PLK1, RPL29,
CD300A, PRKAR1A, UBTD1, PMS1, CKLF, FAM3A, SHOC2, GALC, CAMK1, NUDC, AC015971.2, FBXL7, PRPF3, SFSWAP, CXXC1, REEP3, IGFBP1, NR1H2, PTPN12, NPTX2, KCNC1, TNFSF13, GBP2, GNAI3, STAT5B,
MLF2, GPR85, ACKR1, FYB1, WDR45B, MFNG, MCM7, MEIS2, KRT20, SH3BGRL, EEF2, ALDH5A1, PALM2AKAP2, ACAA1, SYK, RGS17, STMN2, ATP5PB, LFNG, CA1, PAH, ITGB1BP1, HADHA, TSSC4, PTPRC,
AANAT, TMEFF1, CDO1, DGCR2, EGF, SEMA3C, STAP2, MLLT11, AR, C1D, CASP7, LAP3, SEC14L1, HTATIP2, SNRPF, PZP, TRA2B, IK, TANK, MTRR, STX8, VAMP7, SPTBN1, PPIL4, FGF13,
CELF3, KTN1, CDC42EP1, CDH13, TRAP1, ATP5PF, CIZ1, PIN1, AP3B2, AGR2, MAFB, FOSL1, EVI2B, CCNG2, CGA, CLK2, PFN2, ITSN2, SPRY2, UBE2A, EHD2, AC008268.3, MBOAT7, PLA2G7, HSP90AB1,
KIF5A, TRPC3, RHAG, AP2A2, GTF2H2, TRIP13, DCTN1, SRP19, ROR1, ENPP1, MSH2, P4HA1, IL6ST, CAST, RCN2, BCAS2, RFX5, KCNA5, SOX30, PLOD2, PDIA4, NEK1, FBXO9, DDX56, HGD,
ARL1, SNX18, CSNK1G2, NFAT5, NFIC, PLPP2, AKAP3, PXDN, GPR55, HSD17B6, PIBF1, ATP5F1B, RABGGTB, FLRT3, RP11-392O18.1, CBFB, NXF1, NAGK, PANK3, IKBKG, RAB35, PAIP1, KPTN, HPRT1, UBE4A,
CENPI, PSORS1C2, PTH1R, ITGA3, CCNA2, AMY2A, TAX1BP1, HERC3, TMED2, UBAP2L, BCKDK, PEX14, HMGA1, TGFA, GNB5, EML2, GOLGB1, RPS13, PAGE1, MYO7A, NKX2-5, GALNT7, WBP1, CETN3, TAF10,
TIMM50, TRIM33, RAD23B, FOXD1, CXCR4, SLC11A2, CHDH, SLC7A6, RBM10, ATP5MC3, CNIH1, ABCF3, AHSA1, ANKRD1, ATP6V0D1, FBN1, H2BC5, RREB1, CACYBP, UBE2B, CNGB1, TARS1, TAOK2, ADAM8, TOP2A,
GBE1, SLC25A10, UTP14A, FAM3C, PPBP, GCDH, FABP5, ARG1, SNAPC3, CRIPT, ATXN2, HFE, COL9A1, ZNF264, RPS23, GATA3, EIF4G1, GOLGA7, TCEA1, CDS1, HNRNPUL1, SYNJ2, INSL4, MYL4, LEPROT,
PKIA, MRPL33, SAFB, SDC4, MAPRE3, TFPI, H6PD, CDC34, ADAM23, RNF13, RAD54L, UCHL3, PSG2, REL, PAAF1, ZNF43, PDCD10, WDR44, MAN2A1, UPK1B, CBL, TH, SMARCA1, APRT, NEAT1,
SNAP29, TBC1D31, ACVR1, H3-3A, GABPA, NME2, CCT3, TACR2, PTS, ACOT8, UMOD, SEC23IP, ABCA1, POU3F4, HSPA1A, CREBL2, CDC40, DXO, CAPN1, HAT1, TAGLN2, GCM2, XPR1, ELF1, CREG1,
S100A3, MGAT4A, RAB18, P2RY6, IVNS1ABP, PLS3, SLCO2A1, LAMP3, EPHB4, ATP5F1E, RFC3, SEC24C, CPSF2, ARHGAP6, SPO11, CCNT1, PIK3R3, OPN3, TFEC, CHODL, CAPNS1, JAG1, PLIN3, RAB32, FGR,
PCYT2, MDM2, GEM, CD58, BATF, SOD2, CCN2, SELP, GNAT2, TUBA3D, ALAS2, USP19, CLEC4A, RAPGEF5, MNDA, RNASEH2A, SLC25A1, GGH, MPDZ, RPS15, MTCP1, FMR1, PON3, SNRNP27, BPHL,
HACL1, STAT4, FGFR4, ZNF219, SERPINI1, NUBP2, NR2F2, ENO3, HNRNPA2B1, COX6C, SIGMAR1, CES1, LDHB, SGCD, PLAA, SDCBP, PRPF18, NEO1, IFIT1, KLHL2, SNX3, CXCL1, CCL25, GRB14, TCAP,
GDF5, MAT2B, ST3GAL2, UST, ITGAE, CLCN5, SPTLC1, ATP5ME, RGS2, PTDSS1, ARHGAP35, RASL10A, PTGER3, BRD1, TRIM28, PART1, AC005009.1, LAMC3, UGDH, SULT1E1, CD180, MAP4K3, CLC, HDGF, MED13,
APOM, NDUFB1, NAMPT, COX7C, ELK3, ACSL3, AL109749.1, CASK, PER2, CYC1, GNAI2, SYN1, TRPS1, PRKAG2, P2RX4, ELF2, EIF5A, RAB5A, GCAT, CCNT2, DISC1, PDE7A, ARL4D, KIF1A, HIC1,
SMS, DEK, TNFAIP8, ACADL, IGFBP6, APBA3, TAF1B, GCK, TMF1, DNM1L, PPP1CB, UBE2E3, HSPA4L, MMP2, CDK1, KIF1C, CPNE3, NFKBIL1, FARSB, EPS8, ANAPC10, MTREX, TRIO, CEACAM1, AGL,
IMPDH2, RAB2A, CHML, TOMM40, CLIC2, SH3BGRL3, MAPK8IP1, TCF7L2, STX1A, FKBP4, JMJD8, CALCR, TGM3, EXTL3, AXL, TERF1, MATR3, PRNP, HK3, USP25, CASP8, STAG1, ARID4A, BMX, ACTL6B,
SMPD1, VCP, ZNF23, CNGA1, ERCC1, CFI, PCNA, TOLLIP, LUM, ENPP3, PSMD2, RPL23, LAG3, CRYZ, PDAP1, SUCO, PPP1CA, CSTF2, TRIM22, RUNX1T1, DDX21, HS3ST3A1, AQP2, PCYT1B, SPAG7,
RARB, AC233992.8, BAZ2B, ALDOA, OARD1, DCLK1, POLR2H, NRP1, ARL6IP5, MAP2K3, RNGTT, EIF3M, CCNC, TAF5, IRF4, PLAAT1, SRPK2, ASCC3, CTH, XPA, TSPAN5, NR1H4, SERPINH1, PGD, HGS,
ZNF140, ZNF506, NDUFV1, CTNNA1, FMO2, NOTCH3, SNCA, MEST, STX4, GTF2F2, AP3S1, CHAF1A, CPA3, HIRA, HCP5, UBL3, KRT31, IRF7, HMGB2, PTER, SMPDL3A, ZNF638, CDK2AP1, LPAR6, NDUFS1,
SUB1, KCNJ4, MATN2, KIF5C, GSS, MYO1C, MAP2K4, SOX5, MAEA, PIP5K1A, NUP88, DAPK3, LIF, HMGN1, CA3, N4BP2L1, SRSF10, ESM1, THBS1, ARFRP1, ZNF227, GCSH, TOP2B, SLC39A2, GABRA1,
TFCP2L1, SLC45A1, SART1, NEUROD2, PSMC3
